Gene list: long-chain fatty-acyl-CoA biosynthetic process
Species: Homo sapiens
Database: Harmonizome dataset GO Biological Process Annotations 2025
Description: The chemical reactions and pathways resulting in the formation of a long-chain fatty-acyl-CoA any derivative of coenzyme A in which the sulfhydryl group is in a thioester linkage with a long-chain fatty-acyl group. Long-chain fatty-acyl-CoAs have chain lengths of C13 or more. (Gene Ontology, GO_0035338)
Link: http://amigo.geneontology.org/amigo/term/GO:0035338
Set type: biological process
Association: gene-biological process associations from curated gene annotations
Measurement: association by literature curation

Genes (18):
- ACSL4 (acyl-CoA synthetase long chain family member 4)
- ACSBG2 (acyl-CoA synthetase bubblegum family member 2)
- ELOVL5 (ELOVL fatty acid elongase 5)
- ELOVL6 (ELOVL fatty acid elongase 6)
- ELOVL2 (ELOVL fatty acid elongase 2)
- ACSL3 (acyl-CoA synthetase long chain family member 3)
- HSD17B12 (hydroxysteroid 17-beta dehydrogenase 12)
- ACSL5 (acyl-CoA synthetase long chain family member 5)
- ACSL1 (acyl-CoA synthetase long chain family member 1)
- ELOVL1 (ELOVL fatty acid elongase 1)
- ACSF3 (acyl-CoA synthetase family member 3)
- ELOVL3 (ELOVL fatty acid elongase 3)
- TECR (trans-2,3-enoyl-CoA reductase)
- ELOVL7 (ELOVL fatty acid elongase 7)
- HACD2 (3-hydroxyacyl-CoA dehydratase 2)
- ACSL6 (acyl-CoA synthetase long chain family member 6)
- HACD1 (3-hydroxyacyl-CoA dehydratase 1)
- ACSBG1 (acyl-CoA synthetase bubblegum family member 1)
